Organism: Homo sapiens
Source: TFLink, small- and large-scale evidence (part 3 of 5)

Targets, continued:
GGPS1, MYO1D, LRRC27, ENTPD1, CCDC180, PAWR, SLC30A8, XKR8, RHBDF1, ACTR3C, DOK1, HES7, ATP6V1G2-DDX39B, CCDC93, PCMTD1, PBX4, PXMP4, CCDC121, FOXK2, SPP1, IRX4, GRIN1, ZNF639, PCYT1A, CYB5R2,
GLRX2, ACAD9, REM1, GRIPAP1, EOLA2, CD3G, ADAT3, PROC, IL20, IGLV5-37, CFAP73, TSPYL2, CCT2, PTPRZ1, KASH5, ANP32A, HARBI1, TNKS2, POC1B, POR, KIF13B, PPFIBP1, BUB3, ATP2B3, ANKRD39,
RMC1, CREB5, GABRA1, SYCP2L, TBX10, EIF3F, OAS3, TRIR, APBA3, ZKSCAN8, LRGUK, EFS, VNN2, OOSP1, PRR12, SLC30A5, GUCY1A2, SLC52A3, RCBTB2, ACD, CMPK1, SYTL3, ZNF564, RNF166, SUDS3,
ARHGEF10, SNRPG, LRRC4C, DLG4, VCL, ARMC10, ATP6AP2, IARS1, SNX15, SELL, CXCL1, MFGE8, SRSF2, RCOR2, NOP56, SH3GLB1, PKNOX1, FMO5, PRKAG2, ANTKMT, AZIN1, SLCO4C1, KIF19, ANK1, FGB,
CERK, KLHL24, AJAP1, ARRDC2, GPCPD1, GREB1, LEO1, RFC1, NIBAN1, IGFBP3, OSBPL6, SLCO5A1, PKN3, LETM2, NME7, TEFM, PSAP, LIN28A, MEAK7, YOD1, NAPRT, ADPRM, ITM2B, FBXW11, MRPS17,
SIK2, MRPL32, MT1E, CKS1B, NSDHL, GGT6, EMSY, SPATA1, GPR141, TNPO2, IFI27, HM13, TAF5L, ABCD1, SLC35E3, TFAP2C, MIGA2, SPTLC1, TUBB6, SRSF1, CCDC196, FBXO8, PGS1, PNMA1, DNAAF10,
CBX1, DSC3, B3GAT1, VPS26B, ASB6, HVCN1, SLC38A8, SLC7A6, PTPRA, RAB19, SPARC, SLC22A16, PYURF, CEP72, TGIF1, FNDC1, PIDD1, THOC6, ZNF609, GPBAR1, JPT1, IL2RA, KCNH2, MAN1C1, NECAB3,
SART1, DMRTA1, PURA, QRICH1, RNGTT, HGFAC, ZBTB35, MT-ND4, SF3A3, CNBP, PSMD12, AMFR, SORT1, YY1AP1, LARGE2, PPP1R13L, SLC44A4, ZNF544, NLRX1, PLPP6, PPP1R35, WRAP53, ABCD2, P2RY12, ATP6V1A,
KYAT1, SMC1A, SOX8, SGCA, JSRP1, KRABD4, RABGGTB, NRIP2, MSMP, SMIM14, ANGPTL8, BST1, IGFBP2, SLC35G1, MIB1, KLF11, KCNC2, PIP5K1B, TOB1, RAC1, ZNF471, CFL2, MED19, POLG2, SOX9,
RPS4Y1, IPMK, PAXIP1, SYCP1, CHCHD7, GLUL, ABHD4, HAGH, KTN1, MINAR1, UBE2J1, RABEP1, PTPN23, SPIN4, PPIL2, ITGBL1, RHEB, ETF1, LSM3, BCL3, HYAL3, AARS1, CASD1, RPL12, MID1IP1,
GLRX3, MPDZ, FMNL1, ADAMTS3, PCDHB16, PIH1D2, SNED1, BMP8A, ARK2N, JCAD, ZBTB1, SERPINI1, DSTN, RHBG, CENPBD1P, ATG9B, SYBU, ZNF287, SOX21, NCBP3, PRRG2, INPP4B, CAP2, VSIG10, TMEM240,
SYCE3, ZNF221, GTF2B, ZNF761, ZFP14, ZNF559, FIBCD1, TMEM53, PAX2, PTP4A2, SHCBP1, NCKIPSD, CSNK1A1L, EDF1, SLC35C1, LRRN2, PEAK3, ZSCAN21, PNCK, SACK1C, PAPOLB, UBTD2, RAB40C, TBC1D8, CUL4A,
SERPINB5, LEPROT, ORAI2, IFT140, CCDC112, YME1L1, KIF3A, NGB, DYNLT4, ERVK3-1, DSCR8, SLC35F5, RAD50, SPATA18, SMARCA4, ZNF547, CTDSPL2, DNM1L, KLHL14, CCDC71L, PSEN1, TGM3, IL13RA1, DNAJC30, ZNF33B,
SHTN1, SPRED2, FXR1, HEMK2, MZT2A, STX7, HSPA1A, PDCD2L, CACNA1G, NR5A1, KIF2C, ZNF546, PRSS55, SEMA6C, MYCBPAP, RBM23, PARP2, PPIG, SELENOI, SH3BP4, PHF21A, IQSEC3, SRF, GLIPR1L2, RIC8A,
GAP43, MTLN, MITD1, CISD3, C3orf52, IGLV3-21, PSIP1, PPM1F, KCNH8, MALT1, CA14, ZNF223, FOXF1, ACKR2, NLRP3, DLEC1, INTS5, ZCCHC17, BEND3, ARMCX3, PCED1B, QKI, CKLF-CMTM1, BAALC, MAOB,
POLR3G, PTCH2, CNOT12, SLC1A1, CKLF, CDV3, SLK, AGAP3, SLC6A17, CDH24, TBXA2R, TMPRSS7, ZNF346, DNAH5, ZMYM6, PCDHA7, C11orf91, KCNC1, TMEM256-PLSCR3, SLC30A9, TXLNG, WDR55, RNPEP, PRMT8, LRRC23,
NEK7, ALDH1L2, CERCAM, SECISBP2, EHD2, EXTL3, KRABD1, ERAL1, RANBP2, BOD1L1, C2CD4C, OGA, WNT1, ARHGAP9, DRGX, SLAIN1, TMPRSS6, GCNT3, NAP1L4, PLEKHG7, HSPA14, MOK, GCSAM, TSTD3P, PRMT5,
DCP1A, GRP, NLE1, CTSF, PTPA, ZNF219, ALDH1L1, METTL23, LBX1, EFNB1, ARL4C, NEMP1, SNX21, MYDGF, ADAMTS4, ZC3HAV1L, WDR44, PITX3, SPAG9, ZNF98, RIF1, TFIP11, ZC3H6, ACOXL, RNF135,
GPR63, SOCS1, GTF2IRD2B, PLBD1, AHNAK2, ZNF92, ELAC1, SLC25A35, ATP5ME, COL11A2, TTLL6, JPH4, LRRC3B, ANXA7, COG3, TEN1, ACAD11, CCDC7, LASP1, RPS6, DYNLRB1, DCK, SLC35B3, NOL4, SLC50A1,
NUTM1, GAB4, LARS2, LRP4, WNT10A, NXT2, CACHD1, FAM78A, S1PR1, RFLNB, UCKL1, MLXIPL, P3H4, AHCY, NDUFA2, TMEM102, RNASET2, REPS2, KANK3, GRK3, ABCA4, ZFAND6, E2F3, ACACA, LMTK1,
ZYX, RPL21, SEPHS2, GRK5, GATD1, ADRA2B, DDIT4L, TRIM31, CFAP46, MORN3, RAPGEF5, PCM1, PPP1R12B, DTX1, PDIK1L, ZNF860, RCBTB1, FDFT1, SHISA6, PCSK7, SCFD1, TNNT3, PCDHGB7, ERBIN, LMNTD1,
ANKRD24, UBE2G2, PDYN, ADARB2, SOS1, SPATC1L, TEX28, GAPVD1, TWIST1, RUMY1, BTG3, HIVEP3, SPOPL, CRK, PDK4, TRAPPC11, PPIH, TTF2, CDC26, KIAA1143, DENND2C, R3HCC1, SNAPC5, SACS, POLR1G,
ALKBH7, PRKAG1, TP53AIP1, SLFN12, TTC4, OPRK1, FAM20B, IFITM10, ERCC4, DNAJC11, RNF182, BAG1, ZNF846, PCDHA8, RAB33A, NHLRC3, CLSTN3, F13A1, PGBD3, NFE2L3, RETREG2, DHCR24, CTDP1, HOXD3, MBD3L1,
RWDD2A, PRELID3B, FAM76A, TTC7B, MYBL1, SEC61G, PRSS27, RASGRP4, PHIP, KCNA2, DCHS2, NFATC1, PAX1, TFRC, MLF1, C3orf38, XYLT2, EEF1B2, ELF3, LHB, SEPTIN8, KCNMA1, ZNF800, TRBJ2-3, MATCAP2,
WDR20, FOLR3, TAS1R3, SLC39A1, KDM2A, LRRC37A3, MS4A8, ZNF273, LYPLAL1, NOC2L, ANGPT1, RTN2, RPL37, APEX1, NUFIP1, HPX, DAZL, NOXO1, SLIRP-OT1, DTX3L, ZNF41, MTNR1B, DUOXA1, SLCO2B1, RHOJ,
IL32, USP46, DESI2, ZNF74, BTBD19, PHOSPHO1, APOBEC3C, TOR1B, SLC38A10, GBA2, INSL3, NFKBID, TSG101, SERPINA3, MDN1, TRAV12-1, MLLT1, TMEM9, HAUS8, PPWD1, ENO4, SESN2, TP53BP2, BUD31, CEBPZOS,
PTPRH, FOXI2, SETMAR, RNF25, RILP, SERPINA1, ZNF497, ZFYVE19, POMC, PFKFB1, DNAJC2, SLC12A1, TMTC1, SMIM15, NUPR1, SURF4, PLCB1, SWT1, MYL6B, SYNGR3, FFAR1, RRM1, PPP5D1P, PAIP2, HESX1,
SUMO2, MARK2, GDA, EFL1, RIPK2, ARL6IP4, PERP, LIMA1, CLCN5, CSNK2B, SH3BGR, IP6K2, DNTTIP1, GCLM, PCYT1B, GLB1L3, MUC22, MAPK14, ZNF20, PTK6, FOLH1, ARHGEF9, MRPL19, RBMX2, ECT2,
KMT2C, ZMAT5, FGF19, DEDD2, SARAF, ZNF529, TUSC3, PRKD1, DIPK1A, PPP4R3A, TAF13, NRCAM, CUEDC1, POMZP3, ADA2, SPX, SIKE1, MINDY3, STARD6, PLTP, PSMD7, ALDH9A1, LIN28B, VMAC, APBB3,
RELCH, SRP14, ODF1, CDC42BPG, DMWD, CDC42BPA, TRIP12, FOXP1, SSU72, MSH2, DHX15, NBPF3, MASP2, PDE1B, ISOC1, SLITRK5, SYPL2, SPOCD1, GJA3, CYP27A1, MYL12B, AQP4, RFXANK, RPS8, NHSL3,
FGD5, ARPIN-AP3S2, FAM185A, SOWAHA, TET2, CENPH, PARK7, MYMX, CUL1, IER5L, ANGEL1, LILRB3, C14orf119, EFCAB13, HAND2, RARS2, PSMA3, GALNT12, C12orf57, GPR68, SLC25A1, KLF6, UMODL1, KLHL8, KDM1A,
MPC2, RSRC2, SAE1, ATP5F1D, CLDN7, TRIM16, MDFIC, PPP1R26, GDI1, SYN3, AGPAT2, EMC9, NRGN, CDC123, NPDC1, TRANK1, LBHD2, FLYWCH1, ALDH2, LGI4, NTF4, ANKRD40, CAPN11, UTP14A, SLC16A2,
ZNF567, RPL4, SMURF1, STK25, ABCB11, TMEM158, TTPA, TMEM165, ANAPC10, TBX1, CLDN2, SLC8A2, TOMM34, GTF3C3, CFAP52, SH3RF3, RAD9A, ANKRD2, ATPSCKMT, RRAGA, CNN2, FBXO47, SNX14, SERBP1, ALKBH8,
FAM163B, PIWIL2, TMEM132E, MSH3, KCTD2, NANOS1, SLAMF7, PDE4C, PSCA, MTREX, CFAP44, GEMIN8, GNAT2, VARS1, CLIC5, MPZ, YIPF6, WDR90, RPL26L1, ESRRB, NR3C1, RNASEL, KIF12, KLHL5, FCHO2,
GNG13, FIBP, ABCC11, RAPGEF2, ELOC, CALR, HNRNPL, ZNF19, SPI1, SH2D4A, TMEM69, GPR162, POLD2, N4BP1, STPG2, DSCR4, SCT, ZNF114, SLIT1, FOXL1, ZNF493, ARHGEF26, SMCHD1, CLEC2L, HORMAD1,
NME4, TRIM67, YAP1, COA8, ZNF580, SNX30, TMC8, SAMD11, RAB22A, XPO1, APOC3, MST1, ZFAND2A, RABL3, VILL, DENND1A, FOXA3, RNF214, POLDIP3, HPCA, RNASEH2B, UQCC4, DMTF1, OSER1, PLPP2,
DQX1, GNL1, ZSCAN5B, CBR1, DST, TMEM92, HNF4A, HPD, NTN1, SOX13, HSPA1B, TRIM25, LTF, SBSPON, MRPL51, ANKK1, RCAN2, SLC8B1, FTCDNL1, MKRN2, PPP1CC, STYXL1, PDCD10, USP39, HOXB4,
LCN15, SEMA3G, KDM6B, CFAP53, WNT3, STAB1, PSMB8, METTL2B, NUP210, KCNMB4, GALNT1, MEX3D, PLEKHM2, IFT81, CATIP, FHL1, DOHH, HAAO, CENPS, TGM5, TNIP2, UBE2D4, KDM4D, ZNF658, MIA3,
FANCG, HSPA12B, CALM1, ENHO, SPDEF, SH3BGRL3, BACE1, FBF1, SPRING, CELSR3, GIGYF1, F2RL2, COQ4, SNAP25, GPKOW, DOCK9, WDR77, TEKT5, THAP9, TLX1, EIF1AX, CNBD2, FBXL15, SERTM1, LRRC24,
PRRX2, CNOT9, NDUFS8, MUTYH, KPTN, SLC30A10, GFY, C1GALT1, FLOT1, CIAPIN1, SSBP2, TMEM74, IRF2BP2, GNG4, MAK, PIGT, BEND5, UTP25, TCP11, FAM133B, ITGB1, KCNB1, H1-3, SLC38A2, APIP,
HOXA3, RAB3B, TMOD3, TRIM36, BHLHA15, GNG5, ZNF780B, SDSL, SBF2, FAIM2, CHKB, SSPN, KMT5C, GPRIN3, MAPRE1, ELMO2, ENTPD3, NCR3LG1, PATJ, HIPK2, C6orf47, MTDH, AP4M1, LIMS1, CYBRD1,
PALLD, ARK2C, CD244, TMCC2, NUP133, KCND1, TSGA10, UBA1, SMYD5, ZNF181, LSM11, BTN3A3, SNRNP35, PGC, PPP6R1, ZFP3, BCL7C, LXN, LMTK3, BAIAP2L1, RCC1L, HSD17B7, PNPLA8, KDM3A, ACE,
SIRT4, SMIM11, CFP, SAMD10, FANCI, NIPSNAP1, TRPV2, LYSMD1, ATG4C, PRR15L, MOB1B, EEF1AKMT4-ECE2, NDRG4, RRP7A, TSLIG3C, VKORC1L1, ACP6, PIK3C2A, AVPR2, ATG101, A1CF, ART1, TAPBPL, ATAD2B, STIMATE,
IL2, TTC17, ACAP1, SNX18, WDR83, NTM, FUBP1, ACRBP, ADAM19, TFR2, RNASE8, DOP1B, MTA3, LYPD6, USP21, PIR, ZFYVE28, PRKCA, HOMER3, ARF4, SNX1, TTBK1, ZNF565, CTC1, ZNF177,
DOCK8, EPB41L2, CEACAM7, CDC25C, METTL8, TOMM6, YTHDF3, LVRN, MON2, EPDR1, CLTC, SFN, SAP30L, TSC22D2, RFX4, KMT5B, THRB, NAGPA, LRP2, DDB2, GPRC5C, ELF2, MYO1A, SAMTOR, CCDC12,
AKAP3, EIF4E1B, PCDHGC4, RRAS, ACVR1B, DUSP11, GLTPD2, VIRMA, HES4, GOPC, IDNK, ARID3B, INTS2, SP110, STK11IP, PRCD, MRPL36, UAP1, FANCB, RBM39, UBE2A, MRPL3, TEX38, PDIA3, TRBV7-3,
ZNF384, RAB32, DHRSX, EDDM13, MBNL2, KIAA0319, NRL, ACAN, XRCC6, ABRAXAS1, RPL24, ENY2, RPN1, SAPCD2, NOSTRIN, PRKCG, CSNK1G1, COPS7B, POP1, SLC16A7, MRPL42, RAB14, KIAA1549, SHLD2, DDA1,
PTGFR, LCP2, FIS1, AKAP7, LMAN1, SYT17, EXOC6B, AFF3, IREB2, ACTN1, KIF14, ZPBP, SAT1, AACS, CCDC175, RIN2, BHLHA9, CEP162, NTN5, PLPPR1, CD164, IL17RD, REEP2, ZNF174, CDC73,
LCA5L, ZFYVE27, TH, EIF4G2, NECTIN1, LY9, HOMEZ, HHLA2, CCDC184, SH2D7, RNF2, PGK1, ECEL1, PRR13, RFX1, NPAS1, TENT2, SLC9B1, ALB, FOLR1, TMEM68, M1AP, CGGBP1, IFNAR1, MTAP,
COL6A1, FIG4, TEX9, PRUNE2, GIMAP8, ZC3H7B, LRATD2, TOX, NMB, ST13, TRIM38, CLRN3, ZNF260, SKP1, MDC1, GCC2, METTL24, SPON2, WDR43, HOXA5, NAGS, KRT36, KMT2D, CENPV, CREBZF,
HACE1, TMED3, LY6G5C, MAGEB2, SNX3, TOR1A, NT5C3A, OLR1, FOS, NEDD4, UCP3, COX10, HTD2, TMEM61, ITFG1, FAM9A, PIP4K2C, ANKLE1, ST8SIA1, NECTIN2, MYO9A, ZNF669, VCAN, NACA, UNG,
DMPK, EP400P1, PFAS, ADAMTS10, ANTXR2, ASAH1, RNF227, MTRF1, TMEM213, NPR3, IRF2BP1, STAG2, FBRS, PBX2, GBGT1, ZNF184, POU2F2, SIAE, TRAPPC2L, ARFIP1, TRIM9, FAM219A, SIMC1, LGR4, RNF212,
SCAMP4, B4GALT3, MRPL54, CHRNG, SLC4A7, MYOM3, ATG4D, RASAL3, USP44, KRTCAP3, DDX3X, EHD1, TTC38, ABCE1, TLE6, BGLAP, RPF2, PRSS56, PHC2, PDGFRA, DENND1C, TBATA, PGBD4, PIK3IP1, APCDD1L,
ARL10, ATP9B, CD99, DNAJB8, ZNF703, ZNF146, CFB, CHL1, NHS, HSPA12A, EXOSC10, SYTL4, CA12, ARID5B, C9orf85, RANBP3L, BCR, RPUSD4, SKIC2, GRID1, C1orf216, NSG2, NUCB1, DDX47, SLC22A8,
CELF4, ITGB3, AFG3L2, WWTR1, KDM1B, CDCP1, URB2, FAM110C, ZNF793, TSHR, SAMHD1, DNAAF19, PTPN12, RDH5, SLC9A1, PHLDB3, ZNF880, MTERF4, GLB1, RCSD1, GNAT1, MRS2, GRAMD2A, ZNF317, FARS2,
ENAM, KAT14, COX6A2, DNAJA2, EIF2B3, LINGO2, TNNI3, ADGRB2, SPNS1, BBIP1, MYO6, HIC1, RASSF6, ERP44, RORA, PIGO, ARAF, SYTL2, NIFK, ARC, TOM1L2, SLC25A30, MIPEP, PLEKHG2, MATCAP1,
FARP2, ZDHHC18, BUD23, BRMS1L, HSDL1, RPUSD2, UACA, KLLN, PMEPA1, CCDC137, PIGX, TRBV13, RPF1, ZNF711, AKT2, TNS4, APOA2, SORBS3, FKBP1B, GNG2, RPS6KA3, CIBAR2, PTGS1, EIF3A, AGK,
NAA80, SEZ6L, PPIP5K2, ATP6V1G1, ZBTB7A, DIABLO, STXBP2, HILPDA, SPRYD4, CCZ1, MASTL, RND1, PARVB, TSSK6, CA9, DHRS7, RRM2, RPS7, DRC4, NISCH, FAM114A2, RUFY2, MRPL10, LIN9, BBOX1,
PAQR8, OPRM1, PRAG1, APPBP2, SPAG16, ZBTB49, H2AX, HMHB1, NSUN5, ME1, CHRM4, ZBTB48, TRIP10, NR0B1, HSPA1L, TRMT13, ARHGEF16, COXFA4L2, SLC35G2, C17orf67, GALNT5, PPP1R14A, ZBTB20, RABGEF1, MFSD8,
HEY2, SLC25A32, CHST1, SETD1B, ASB7, WDR18, CYCS, R3HCC1L, EFNB2, TRMT1, PHKB, NRDC, LCN9, EFNA4, FGF5, PPAN, TRDMT1, CRIP2, NUCLEOLIN, TBC1D2, ALKAL2, CNBD1, SATB2, SYNJ2, LSM8,
CAST, PDZD9, LNP1, CHIC1, FYRD1, FAM111A, RPSA, STUM, TSNARE1, GALT, USP2, PLEKHA2, HEBP1, ZNF804A, MTNAP1, POLN, C11orf97, SYCE1L, KATNA1, ABCB6, EMX1, SPATA6L, UPK2, ZNF888, CETP,
TUBG1, NXT1, AMDHD2, ADGRL2, INSIG2, LRRC28, RNF141, CETN2, ZNF674, CORO6, PRICKLE2, TPRKB, IFITM2, CABP1, TBL1X, MROH1, ARHGEF1, PDK1, ST8SIA5, OR7G3, SLF2, MTHFD1, PHKA2, RUVBL2, MGLL,
FBXL4, SDR16C5, MYOZ1, NCR2, CEND1, LRRC1, YWHAH, REST, SSTR5, SFT2D3, LMBRD2, PDE7B, NTNG1, FRS3, FGFR1OP2, SEC63, SCPEP1, TRIM22, PTPRC, MRPL39, LANCL2, RAB36, PIERCE2, RASGRF1, PDCL3,
GNMT, FAM13A, ZBTB40, TMEM39B, MIS18A, HNRNPH2, PGAP2, INSYN1, PKM, ARHGAP44, ANKRA2, PTPN7, LBX2, MAEL, ZNF514, RNF114, USP5, IQCH, CARNS1, GTF2H4, AREL1, ASMTL, BRWD3, H2BC26, TMEM179,
ZNF18, ECHDC3, EXO5, INA, MCM7, PAIP1, RNASEK-C17orf49, TASOR, APPL1, BBS10, PBX1, TIMP3, DICER1, CLDN12, PTPRS, CEP70, ZBED5, LONRF1, ZBTB25, ATRAID, TMUB1, THOP1, NFATC2, CREBRF, HUWE1,
LHX9, CRYBG3, SMAGP, VWA7, NGF, MRI1, GK5, PLEK, ITGA4, CTXN2, MCOLN3, MRPL9, SLC22A14, RBM45, EIF4EBP2, VWA1, PLIN2, CHADL, PSENEN, IGLV4-60, NRTN, KATNBL1, EBF1, ARHGAP31, PTPN2,
EIF2AK4, MOB3C, CMIP, UBE3A, UQCR11, PPL, EIF5B, SRPRB, AKR1B15, PROM1, ATXN7L1, GCNT1, SASH3, CSKMT, MBOAT1, NCAM1, ZNF276, SLC6A19, COX17, WWC1, CGB2, ECM1, PRRT3, ASTN2, TZMP1,
ACTR5, EPHA3, KCNJ15, ESS2, ZNF230, ARRB2, MPST, PRELID3A, TMEM161A, PHF11, TMEM33, CERT1, OR2D2, PAM, DRC2, ACOT9, TIGIT, PLEKHA7, BRD4, PPP2R5D, GUF1, UBP1, BBS9, NEDD8, CHEK2,
PER3, ZNF26, CFAP45, IFT70B, BLK, PM20D1, ABHD16A, SGTA, CHST2, PTEN, UAP1L1, ADCYAP1, STX18, METTL27, HNRNPH3, H2BC9, TUBB2B, SP5, ERC1, GNB1, SCO2, RAD54L, TXNDC12, TUBA4B, LHCGR,
S1PR3, NDUFA1, SSH1, TXN2, POU2F1, GPX4, RSPO2, OCIAD2, PERM1, TMEM230, BTBD10, MTMR12, YARS2, GAPDH, FBXO44, CALCOCO1, CFAP144, EFTUD2, LOC441493, WNT3A, OAS2, ANXA9, SEL1L3, PDE8B, BRI3,
MYO1F, C19orf67, SSR2, MCOLN1, MAVS, CHN2, ARMC3, FAM53B, FOXA2, FARSB, PIGQ, TMEM65, AMN, PRPF40B, HERC6, EPB42, TSHZ2, GSC, RPS4X, MS4A7, RNF8, DHRS3, GOLGA1, ABHD18, ZNF721,
ZNF24, PTPRM, COX6A1, ZNF286B, NOC4L, PAQR5, ARHGEF25, ORMDL2, MYO9B, SORD, TTC14, SYK, ARFGEF2, MFAP5, F3, ST8SIA2, USP54, LDLRAP1, MAPKAPK3, PDCD6IP, G3BP2, KEAP1, SUGP1, PEX2, CLPB,
MED18, ZNF611, YWHAG, GPR26, BNIP3, STXBP5L, ERICH6, ZFYVE9, WDR88, ZNF133, GOLGA6L7, MSC, ERBB2, POMGNT2, ZSCAN23, RFNG, CITED1, TTYH3, PMM1, TWIST2, MET, FSCN2, AGO4, NAV2, IL15RA,
AAMP, VPS13A, TGIF2, TSPAN8, DPYSL3, TMEM108, RMDN2, TMC6, CCNB1IP1, ZNF366, CIAO2B, RNASEH2A, DTNBP1, ZFAND5, IMPA1, IFT74, TMEM150B, RTKN2, RAB8A, TENM3, UNC79, TRPC3, IL40, ACADL, CFAP298-TCP10L,
ZFYVE16, DNAJC16, PPARGC1B, RPE, FBXO33, ZNF180, FREM2, ATOSB, NEO1, PARPBP, INTS13, COPE, HMOX1, TXLNB, ZSCAN25, FGFR2, PPDPF, RALGDS, TIMM13, GMFG, ABCA1, ADCY1, DACH1, ERCC3, FAS,
TMEM8B, POLH, OR5V1, ZNF7, FAM53C, RADIL, POLE3, CHML, FER, MYO10, TAF1, POLR2H, PLA2G3, LRRC58, PRMT2IP, C1QTNF8, KRT80, CHRNB1, PLEKHB2, VAX2, CEMIP2, C5AR1, GPI, TIMELESS, GPNMB,
SHPRH, SLC16A5, TRAV12-2, FST, MTA1, GAA, KPNA4, INTS14, CEP152, POLA1, AP3M1, PTOV1, CABIN1, CIITA, KCNK12, RAB30, ATP6V1F, ZCCHC8, P3H1, SHROOM3, ARL16, AKT1, SDC4, CMKLR1, ALDOA,
SETDB1, TSC22D4, CARMIL3, UTY, ZNF605, SFRP2, TRIM5, AKAP8L, LHX4, PTCH1, ZNF320, BAG5, PPP6R2, TCF3, PSMC3, PLIN4, TMLHE, FBLN7, CCDC18, TSPAN15, NCAPH2, KRTCAP2, KIF1A, ABLIM2, PYCR2,
TSN, EIF4G3, TOP1MT, MYD88, BSCL2, PLA2G2D, DENND10, LACTB, HAVCR2, SELENOO, ZNF462, CTPS1, PLP1, TXNDC16, EIF4A3, HES1, DIO1, ADCY3, ALOX5AP, LYPLA2, CORO2A, HEPH, VPS37D, TIMCC, ACER3,
VAT1, TMPO, ELP5, NUTF2, DMAP1, PDIA2, NOTCH2NLA, TEX30, CCDC34, PYGO2, HOXA2, CTDSP1, UBR3, SMIM11B, PSME3, MARCHF9, MAP3K7, PELI2, PACSIN3, MORF4L2, PLPPR2, RELA, MTFR1L, RNF43, ALG1,
S100A11, TLL1, ACOT7, ZNF587B, NOXA1, LPIN3, PRPF18, RCC2, RPS29, REV3L, ASPHD1, RBM34, PTPRU, MYO1E, DCXR, HMCES, NCBP1, SPRR2A, SACK1B, NRBP2, CAVIN4, SSBP1, TNFRSF1A, DIRAS1, CFAP65,
JAG1, TXNL4A, TJP1, PEX1, SLFN11, NID2, WDR35, SNX16, KRTAP3-1, APOBR, INAVA, WT1, SIK3, OS9, NOMO3, FAM53A, TNFRSF10D, TIPARP, ANKRD20A8P, TULP4, DOK7, SEMA5B, S100A9, PCDHB10, SYS1,
PLLP, PLEKHG4, MAN1A2, CA5B, IBA57, RPGR, CIMAP2, COPZ2, EPHA5, CCDC127, SLC25A4, TNPO3, TMEM44, PLCG2, EXTL1, TSPAN17, POU3F1, CSAD, CCL4L1, CYP26B1, CBX6, PRDX2, KCNK1, STAU2, PLEKHF1,
ZNF550, SMIM10, IRS4, SSB, LRRC56, NFRKB, ANHX, CDCP2, HTR7, NR2C2, LAMTOR5, ZEB1, SLC38A7, GCKR, GIMAP1, MIB2, ALG10, MTERF3, RBPMS2, FITM2, BRAF, CD2AP, BAIAP2, STOX1, ANXA2,
COMMD3-BMI1, DLAT, CNOT6, TIPE3, FXYD2, GHRL, GOLM1, ATP5MJ, LMF1, PSMC6, FAT1, CDK10, COG5, DPYSL5, RPS25, PKHD1L1, FRMD4A, LENG8, UQCRB, CSDC2, OR6M1, MEIOB, PHLPP1, SLC12A4, MCTP2,
ZNF852, H6PD, SETD9, PIAS1, HTR4, PRAME, FGFR1, POMGNT1, BRD9, GSS, CBX7, EED, ATP8B3, CCNG1, OR8B4, CDK3, NAP1L1, HINFP, NBAS, MRPL24, IQCN, FOSB, ANKRD35, TSR3, CCDC59,
CCNP, ZIC5, DHRS4, GRIK5, TCFL5, RNF170, DUSP7, HOXC4, SLC35A1, HS3ST3A1, COG6, RBMS2, DUSP21, PLK5, SHF, POPDC1, SSTR4, MRFAP1L1, UQCC5, FYB2, GAL3ST4, ZWILCH, ASGR1, LRRN4, HSF5,
MAP7, MMADHC, ZIM2, FANCA, DNAJC24, SUCNR1, ADORA3, ARHGEF37, ZNF710, SEC22C, STK24, PLAU, IFNB1, CHP1, PPP1R1A, MIEF1, NKIRAS2, CAMLG, PCSK2, ZNF282, CCND2, LRP1, FSIP1, SYT14, NDUFAF4,
CLBA1, KRI1, HEG1, ZNF205, NDEL1, HDIP1, RHOT1, RAB4B, DEDD, PAM16, PIP4K2B, PPP1CA, GATD3B, NAE1, AMN1, GMPPB, CHTF8, APBA2, POFUT2, HNRNPAB, EPB41L4B, ITSN1, COQ9, ARTN, SHBG,
OSBPL7, NAP1L3, TRAF2, ZNG1E, SELENOK, NIBAN2, ZNF77, ZNF510, WBP4, ABCA3, RAB24, RSRP1, MDM2, COLGALT1, GPN2, A3GALT2, VPS72, HOATZ, RPL7A, USP53, HNRNPU, KLK10, ZNF438, MPC1, ALKAL1,
PTK7, STX16, RNF44, ABHD12, WNT5A, CSF3, SAP25, MFN1, IDUA, MAP1LC3B, LYRM7, IMPDH2, HNRNPK, GNL2, PDE6D, CTCFL, CORO1A, TLCD4, NFIL3, MLLT6, TLE4, DNAAF2, DHX30, TAOK2, STK35,
CRYGN, ARSB, TRAF3IP2, ZNF629, CLSTN2, ZNF705A, ITGAL, L3HYPDH, KCNK13, GPN1, ZNF583, PNLDC1, AGFG1, WDR47, CRNKL1, HRCT1, CTSK, ARF1, PSMD11, CCDC183, GPLD1, UBE2G1, ANKMY2, EGFL7, THOC3,
MARVELD2, PXDN, IPO13, DHCR7, DCDC2B, GARIN5A, MICOS10-NBL1, ZFTA, HNF1A, GCDH, FAABTP, FAM78B, ADAMTS16, PSMD14, GSTM1, LYL1, PRRT2, PRKCH, SGCE, SMAP2, PEAK1, TRAF5, CNPPD1, ACTL8, ZNF396,
PSMB4, NEK1, ZNF397, ZNF575, KRT40, LMO3, RFX7, PUM3, RPL6, CHRND, KAT2B, MYL10, EHBP1, MRAP2, ACBD6, ABHD2, PKIB, RGMA, PDGFC, JMJD7, VAMP1, GPD1L, DESI1, FAAH2, NOVA1,
FAM221A, CXorf58, MBOAT2, DYDC1, SLC25A16, CALCR, ABRACL, OTUD6B, LDLR, PCBP3, RHAG, DAAM2, NKG7, SOX6, TMEM25, ZG16B, E2F8, GNL3, ARF6, DTX2, CELSR2, NT5DC2, HMX3, EXOC2, YBX1,
SCRIB, SEMA3C, PXDC1, RFX8, UFSP1, C9orf78, RPS19, SLC2A5, INKA2, DTNA, LILRB1, LILRA2, NAPA, NPAS4, GCLC, FAM156A, IL1B, NCAPD2, ZNF492, SNW1, FAM229A, TEKT1, ARHGAP15, DNAH1, SPINDOC,
ANKRD20A1, ATP5PB, ZNF415, PFN2, PPM1A, ZNF652, SLIT2, AKAP6, TRPV3, METTL17, LUZP1, CSNK2A2, SEMA6D, ZKSCAN7, GLYR1, GNPTAB, ABHD3, IFI27L2, NLRP14, NEXN, RAI1, ADAMTS1, CD2BP2, PHYHIPL, CCDC152,
KCNG2, ABCB9, ABI1, DAZAP1, SELPLG, LRRC73, UGT8, PRKG2, PPM1M, CT62, FRRS1L, SLC26A7, ARHGAP1, AKT1S1, DTD1, SRXN1, TSTD2, PPP2R2A, MBTPS1, DPP3, TMEM170A, SAMD9L, TMBIM6, ANKRD13A, ARHGAP32,
GSDMA, FERRY3, RHPN1, TCEA3, RSBN1, TSPYL4, FAM124A, NKX2-5, TARBP2, LRRK2, PCIF1, RRAD, ARHGEF17, LUM, POU2AF3, ERF, TOP1, TMEM50B, ABCD4, PTGR1, EP400, PRF1, GTF3C4, ACOX1, RAB3D,
FHDC1, AKR1B1, RTL8C, TOMM40L, TRPT1, ETNPPL, SLC2A4, SAXO1, NDUFAF8, BOC, ATP1B1, IGLV4-69, BCO2, TMEM144, NDC80, PGM3, GTF2H5, C1orf115, TOP3B, TRIP13, KLHL6, PRR5, ESYT3, CCT6A, LIMS2,
PATZ1, ZNF557, CCM2, TYK2, RIMKLA, MINK1, REDIC1, OLFML3, RPS12, OLFM2, CPN1, C1QL3, SAV1, ZNF14, DYM, ZC3H18, GRIN2A, MTRNR2L8, LDLRAD2, WDR64, CCER1, PSD3, NUMA1, TMEM97, COQ10B,
SNAPC1, RARG, CPSF3, PDCD1, CKS2, PPP2R5E, SYNPO2, TPCN1, CSTB, CALY, CRLF1, MCM9, KCTD5, ARSG, ZNF619, ZNF506, ZBTB22, LDHB, RPTOR, SHROOM4, C1QL1, TPP1, NR6A1, DYNLT2, MNX1,
ETS1, FKBP2, SEC16B, SLC6A12, MAP1S, RETN, ITGB3BP, NHSL1, POC5, MPRIP, PSME2, UCHL3, ZNF568, SYPL1, CST6, ANGPT2, EXOSC9, GPR107, THY1, MARS1, TTC34, AGBL4, PLEKHG4B, ABCB1, TLR1,
MLX, HOXA10, DTX4, EIF4B, GEMIN2, LEKR1, L3MBTL3, DIMT1, WDR87, MAP3K4, EPHX1, MR1, PSD, CLCNKA, DGKH, LARP6, PLEKHH3, GTPBP10, SPATA24, SMNDC1, UTP18, SRP9, EXD2, RASA4, CFHR3,
PYGB, SOHLH2, MROH7, DIAPH1, SAMSN1, USP14, PPP1R3F, GUSB, DCUN1D4, LRSAM1, FBN1, AOPEP, TMEM176A, C5orf34, DNAJB13, MDH1B, STAT6, CCDC198, MISP3, MBD2, NR1D2, WASF3, PTH1R, PANK3, PNMA2,
KCNJ10, WSB2, ASGR2, DPYSL2, YWHAB, ZNF134, FUT4, OSGEPL1, ADGRL3, UBN1, NPHP4, ZNF516, PROS1, C19orf33, PCMTD2, PRXL2A, PANX2, COQ3, IFIH1, ZNF239, SPIRE1, SIPA1, TNFRSF13B, FBXO27, PDK2,
KLHL21, ZNF561, FAM222A, RIOX2, PSPH, ZNF468, MPPE1, ZSCAN22, ZNF200, NTRK3, CCNE2, MOCS2, ABHD17B, LIN7B, ATG13, APOL1, SPHK2, HMMR, SYT12, LCLAT1, THAP8, RPS14, MED31, TBC1D19, CFAP119,
DNA2, ANGPTL6, CCDC102B, MIDEAS, SARDH, ANAPC13, LMNB1, TNKS, EEF2K, ABHD15, XAF1, ADAM17, MAN2B2, CD59, WDHD1, MAP3K3, TEC, PTPN9, PITPNM1, KBTBD4, OXCT1, SIGLECL1, TSPAN3, CCT8, C5orf24,
CABLES1, TLR2, TMPPE, PAPSS2, CREB3, TOMM20L, ZNF385A, PTPN22, ZNF419, CEBPG, LOC100505841, RAPH1, HAUS1, NUDT16L1, PIEZO1, SPATA2, ITGB1BP1, TYW5, CENPO, RBM12B, KCTD6, CD44, NFE2L1, IQGAP1, SVIL,
MIER3, EYA1, LCT, BTBD9, SOWAHD, MAP9, PAICS, ADISSP, RPS17, KITLG, CABYR, SPESP1, NIPA1, FLVCR1, NLRP11, ZNF697, CCDC30, MILR1, GHRHR, DFFB, PLEKHJ1, PNPO, CBLN3, CPNE1, TBC1D20,
PAFAH1B3, ANO1, PREX1, SPANXN4, BORCS7, CTH, TUBD1, LRRC8B, APOL3, YRDC, CLDN5, MRPL50, METTL3, CBLN2, ATP5MC2, DOLPP1, LACTB2, FBXL20, ST6GALNAC3, DAG1, GSK3A, ZNF426, CD320, NHLRC2, CDC14A,
TIMM23, RAD1, BRAP, PRR14, CLCN3, BLOC1S3, CNR2, NCSTN, PCYOX1L, ILRUN, IKZF4, NPNT, ASF1B, MSH5, CHAT, DNAI3, CTNNA2, ODAD2, ZNF142, HSP90B1, ADARB1, KCTD4, FOXD2, DNAH6, BARHL2,
DCTN3, CCKAR, ALDH3A1, SNAI1, CLN3, SFPQ, FEZ1, RPIA, CFAP276, EIF6, RBM4, HYAL1, SMIM26, BARX1, ZKSCAN1, DDX20, ATP7B, LNPK, CHST11, MRPS30, AFAP1L2, DAPP1, SCOC, NME6, ZBTB8B,
STK40, RWDD2B, AVP, TUBA4A, TMEM45B, MRPS7, PARP6, ADGRE5, HOXD9, INTS8, FAM222B, MED26, CKAP2L, CARD11, CDC42, NEBL, ITFG2, CLCC1, NR2F6, THADA, GPANK1, NDNF, SLC10A1, TEKTL1, TSPAN6,
RPS19BP1, TTC9B, GUCD1, C19orf44, TAFA5, KLHL23, ARSJ, HNRNPH1, MSANTD1, TM2D3, UCP2, CEMP1, ERFL, GTF2I, NRXN3, LYSMD4, PHAF1, WDR82, SHLD1, KDM4A, IVL, RTL8B, KIF16B, THRA, LOC102724594,
RBPJL, FCGR2A, MESP2, ARMCX6, PNPLA6, C6orf52, TRIP6, STOM, DLL4, RBBP8, FAIM, RAB6D, ADGRG5, PGM1, ANKRD40CL, CELF2, AADACL4, CFAP97D1, ZNF66, KLHL22, DHRS13, EPOR, ZNF571, CSH2, AKR1A1,
FITM1, AFDN, STON2, SEC14L4, FPR3, APOC1, SOWAHC, CDC45, ALG10B, NUP98, NRXN2, ATP5F1B, TUBGCP5, RELT, EFCAB10, TRAPPC3, IFT57, TBX4, ANXA3, PDE8A, S1PR4, TNNT1, EHBP1L1, KCNK15, SMAD6,
TOR1AIP1, TTLL4, TM7SF2, CA4, RXRB, GTF2IRD1, REX1BD, TESMIN, CHN1, PYCR3, DRAP1, PHYKPL, SH2B2, CCDC80, IMPACT, TSPAN16, TAB1, MTIF3, RPL36A-HNRNPH2, TAF11L11, ARHGAP29, DECR2, SIN3B, SFXN4, TRMT61A,
SCLY, RNF34, RNF224, CCDC69, UBE2D3, ARPC3, MAB21L3, RPP40, VTI1B, CDH1, RAB1B, TRAJ61, YIPF2, AMIGO2, LEAP2, ARID4A, MAD2L2, GABPB1, PPP6R3, SBK1, KIF1C, NR2F2, APOLD1, FNDC3B, VIL1,
HADHA, ATP5MK, OGFOD3, SET, FAXDC2, ACSBG2, TMEM59, ORAI3, CFAP410, ACVR1, GRM4, NDUFB10, FPR2, PTCD2, CT45A10, SPEN, SIX4, PRSS51, SH3YL1, FUT5, TAF2, UBLCP1, SLC20A1, PAIP2B, LMCD1,
MRPL40, CHD1L, MSANTD2, OTOR, RUSC1, QRSL1, KHDC4, SRGAP1, USP49, PBXIP1, CALHM2, MAP2K2, MUC5B, CUTA, MTMR10, LY86, JUP, DTYMK, SPINT1, INSR, PLA2G12A, TRAPPC6B, MGST2, TRMT44, VAMP7,
ENTPD2, LAMTOR2, TTYH1, NENF, DAPK2, OPN3, AP1B1, MYO1G, SLC25A20, PACRG, CTU1, PHF1, TMEM170B, PPP1CB, DHX37, WFIKKN1, APH1A, BRF2, NDRG2, UBTD1, AMOT, ECRG4, LRRC49, LIPA, COX7A2L,
C8orf88, SLIRP, PIGH, MANEA, VHL, NBPF1, ARHGEF19, TNFSF11, PNMA8C, TATDN3, SDC3, PRKG1, SPATA22, WDR91, SAT2, ARAP3, C8orf33, NFIA, CAMSAP2, HSBP1L1, ANKRD30B, OSBP, IST1, DUSP13B, VSTM2B,
SVIP, GLDC, IMPDH1, TAF4B, SLC35D2, ZNF572, ZNF841, MICU1, METAP1D, PPP1R7, RBM38, GRM2, TUBB2A, LPAR6, KRT10, CDC37, TRBJ2-4, ADAMTS19, C15orf61, ATAD5, MYO19, RICTOR, CTR9, CDK5RAP1, ANGPTL4,
MAPK8IP1, PMPCB, ANAPC2, TBX18, YWHAQ, SNX25, TBC1D22B, NAMPT, SMIM5, DPP9, VBP1, CEP41, NDUFB6, SPMAP2, DNAJC13, IGLL5, RAP1A, MYO7B, NPAS3, SLC26A1, HTRA2, MYORG, CD40, TRIM47, COX7B,
FBXO6, PCNX2, TMEM254, NFKB2, IMPA2, GP1BB, LTBP3, TGFBR2, P3H2, IRX2-DT, PRRT1, SLC2A14, EML3, CIAO3, DDX49, RETREG1, CSNK1G3, MAMDC4, ATP6V1D, NDUFA13, ITPRID2, STARD8, ANKRD12, SNORC, PRIMA1,
ABCC5, POU3F2, NPM3, ISY1, RABGAP1L, KLF14, SLC25A14, ERAP2, PAFAH1B2, KANK4, C2orf72, SLC22A9, CCDC91, PRDM1, ARHGAP22, CHMP1A, NPFF, TMEM205, SPCS1, NSUN6, ODC1, CPT2, AGBL3, CLTB, PSTK

Transcription factor: ELF1 (E74 like ETS transcription factor 1)
